npp-13 (Nuclear pore protein)
Caenorhabditis elegans, TransmiR v3, ChIP-seq

Level 1: binding at a predicted promoter (7):
cel-mir-230 cel-mir-51 cel-mir-52 cel-mir-58a cel-mir-59 cel-mir-62 cel-mir-8201

Level 2: binding at a promoter supported by high-throughput data (6):
cel-mir-1823, cel-mir-2215, cel-mir-235, cel-mir-54, cel-mir-55, cel-mir-56
